Organism: Caenorhabditis elegans
Source: Alliance of Genome Resources disease annotations
Evidence codes: IEA electronic annotation

Associated genes (1):
- Y73F8A.26 (Leprecan-like alpha-helical domain-containing protein): implicated via orthology, IEA based on P3H1 (Hsa)

Disease: osteogenesis imperfecta type 8
An osteogenesis imperfecta that has material basis in mutation in the P3H1 gene on chromosome 1p34.2.
Identifier: DOID:0110336
Synonyms: OI8; OI, TYPE VIII; osteogenesis imperfecta type VIII; P3H1-RELATED CONDITION
Parent terms: is a autosomal recessive disease; is a osteogenesis imperfecta
